Complex Partial Status Epilepticus
Homo sapiens, DisGeNET, all sources

UMLS: C0393734
Class: Disease or Syndrome

Score 0.3 or more (67):
ANK3, AQP4, ATP2A2, BDNF, CASP1, CASP3, CASP8, CAT, CD40, CDH2, CCR3, CCR7, CCR8, ABCC2, CNR1, CRH, DMD, EIF2S1, EPO, PTK2B, FOS, GAP43, GDNF, CCR10, GRIA2,
GRM1, GRM5, HMOX1, HSPB1, IL1RN, JUN, JUNB, JUND, KCNMA1, LAMP2, MEF2C, NGF, NOS1, NOS2, NTF3, NTRK2, NTRK3, EIF2AK2, PTGS2, RET, SCN8A, CCL2, CCL3, SLC8A1, SLC8A3,
SNTA1, SRC, SSTR1, SSTR2, SSTR3, SSTR4, SSTR5, TNF, VEGFA, PDXK, KCNK5, BECN1, EIF2AK3, CCR9, PNPO, SLC12A5, CCR2

Score 0.1 to 0.3 (1):
- ABCB1 (ATP binding cassette subfamily B member 1)
